# polysaccharide digestion

Organism: Macaca mulatta
Source: Gene Ontology annotations
Aspect: biological process
Evidence codes: IEA electronic annotation

The whole of the physical, chemical, and biochemical processes carried out by living organisms to break down ingested polysaccharides into components that may be easily absorbed and directed into metabolism.

Genes annotated directly (3):
- CHIA (chitinase acidic): involved in, IEA
- LOC703284 (acidic mammalian chitinase): involved in, IEA
- CHIT1 (chitinase 1): involved in, IEA

Identifier: GO:0044245
Parent terms: is a digestion
